GO term: DN3 thymocyte differentiation
Species: Homo sapiens
Database: Gene Ontology annotations
Description: The process in which a relatively unspecialized cell acquires the specialized features of a DN3 thymocyte. A DN3 thymocyte is a CD4-,CD8- thymocyte that is also CD44+,CD25+.
Identifier: GO:1904156
Parent terms: is a T cell differentiation in thymus
Aspect: biological process
Evidence codes: IEA electronic annotation; ISS sequence or structural similarity

Genes annotated directly (1):
- CCR6 (C-C motif chemokine receptor 6): involved in, ISS; IEA
